Organism: Mus musculus
Source: Alliance of Genome Resources curated wild-type expression (part 6 of 7)
Aspect: anatomical structure

Genes expressed here, continued:
- Kifc5b: (TS22, RNA in situ) PMID:14681479
- Hnrnpl (heterogeneous nuclear ribonucleoprotein L): (TS27, RNA in situ) PMID:16033648
- Arfgap2: (TS21, RNA in situ) PMID:15618518
- Ccnd2: (TS22, RNA in situ) PMID:14681479; (TS28, RNA in situ) PMID:16602821
- Atxn10: (TS28, RNA in situ) PMID:16602821
- Safb (scaffold attachment factor B): (TS27, RNA in situ) PMID:16033648
- Tars3: (TS22, RNA in situ) PMID:14681479; (TS23, RNA in situ) PMID:21267068
- Prokr2: (TS20, RNA in situ) PMID:28219675; (TS23, RNA in situ) PMID:21267068
- Akr1b8: (TS28, knock-in reporter) PMID:24194600; (TS22, RNA in situ) PMID:14681479
- Cxcl12: (TS22, RNA in situ) PMID:14681479; (TS28, RNA in situ) PMID:16602821
- Sap18: (TS27, RNA in situ) PMID:15618518
- Lingo1: (TS28, RNA in situ) PMID:16602821
- Ide: (TS22, RNA in situ) PMID:14681479
- Abca1: (TS22, RNA in situ) PMID:14681479
- Tenm3: (TS22, RNA in situ) PMID:14681479; (TS27, RNA in situ) PMID:28558017; 5 more
- Grik4: (TS22, RNA in situ) PMID:10729342; (TS23, RNA in situ) PMID:10625551
- Cox4i2: (TS22, RNA in situ) PMID:14681479
- Pde9a: (TS22, RNA in situ) PMID:14681479
- Cdkn1c: (TS23, RNA in situ) PMID:21192082; (TS28, RNA in situ) PMID:16602821; 1 more
- Cdc6: (TS28, RNA in situ) PMID:16602821
- Hmgn1: (TS22, RNA in situ) PMID:14681479
- Foxd3: (TS27, RNA in situ) PMID:15618518; (TS28, RNA in situ) PMID:16602821; 1 more
- Pum1: (TS27, RNA in situ) PMID:16033648
- Trib1: (TS28, RNA in situ) PMID:16602821
- Nsdhl: (TS27, immunohistochemistry) PMID:19631568; (TS22, RNA in situ) PMID:14681479
- Atp6v0a1: (TS22, RNA in situ) PMID:14681479
- Aldh2: (TS22, RNA in situ) PMID:14681479
- Chac1: (TS28, western) PMID:22445366
- Cdh12: (TS28, RNA in situ) PMID:20723620; (TS26, RNA in situ) PMID:28558017; 4 more
- Pold3: (TS22, RNA in situ) PMID:14681479; (TS28, RNA in situ) PMID:16602821
- Golga4: (TS22, RNA in situ) PMID:14681479
- Cacng5: (TS28, RNA in situ) PMID:16602821
- Bcl11b: (TS21, RNA in situ) PMID:15618518; (TS27, RNA in situ) PMID:15618518
- Rpp25: (TS22, RNA in situ) PMID:14681479
- Thbs3 (thrombospondin 3): (TS26, RNA in situ) PMID:8288588
- Kcnip4: (TS28, RNA in situ) PMID:16112838; (TS28, RNA in situ) PMID:16602821; 1 more
- Lhx2: (TS22, RNA in situ) PMID:17953485; (TS22, RNA in situ) PMID:14681479; 12 more
- Btg3: (TS28, RNA in situ) PMID:16602821; (TS22, RNA in situ) PMID:14681479
- Chchd3: (TS28, RNA in situ) PMID:16602821
- Elavl3: (TS27, RNA in situ) PMID:16033648; (TS28, RNA in situ) PMID:16602821
- Nfs1: (TS28, RNA in situ) PMID:16602821
- Wfs1 (wolframin ER transmembrane glycoprotein): (TS27, RNA in situ) PMID:24694561; (TS28, RNA in situ) PMID:24694561; 1 more
- Zfp568: (TS28, RNA in situ) PMID:16602821
- Ube2a: (TS28, knock-in reporter) PMID:24194600
- Mtcl3: (TS22, RNA in situ) PMID:14681479
- Creb3l1: (TS28, RNA in situ) PMID:10350641; (TS27, RNA in situ) PMID:10350641
- Parp16: (TS28, knock-in reporter) PMID:24194600
- Rtn2: (TS22, RNA in situ) PMID:14681479; (TS28, RNA in situ) PMID:16602821
- Neurod2: (TS27, RNA in situ) PMID:15618518
- Adora3: (TS28, RNA in situ) PMID:11749073
- Pabpc1: (TS27, RNA in situ) PMID:16033648
- Septin7: (TS22, RNA in situ) PMID:14681479
- Rbp4: (TS28, RNA in situ) PMID:16602821
- Notch4: (TS28, RNA in situ) PMID:16602821
- Nfkbie: (TS27, RNA in situ) PMID:15618518
- Ndufa1: (TS22, RNA in situ) PMID:14681479
- Pnpo: (TS22, RNA in situ) PMID:14681479
- Fam120a: (TS28, immunohistochemistry) PMID:18413649
- Icam2: (TS28, RNA in situ) PMID:16602821
- Sin3a: (TS28, RNA in situ) PMID:16602821
- Pdpk1: (TS28, RNA in situ) PMID:16602821
- Gap43 (growth associated protein 43): (TS22, RNA in situ) PMID:12106019; (TS22, immunohistochemistry) PMID:12106019; 6 more
- Pdcd10: (TS28, RNA in situ) PMID:16455310; (TS22, RNA in situ) PMID:16455310
- Arid3a: (TS28, knock-in reporter) PMID:24194600
- Hmx2: (TS21, RNA in situ) PMID:15618518
- Mdk: (TS22, RNA in situ) PMID:14681479; (TS28, RNA in situ) PMID:16602821
- Mettl2: (TS28, RNA in situ) PMID:16602821
- Igf1: (TS28, RNA in situ) PMID:16602821; (TS22, RNA in situ) PMID:14681479
- Rab40c: (TS28, knock-in reporter) PMID:24194600
- Serpinh1: (TS28, RNA in situ) PMID:16602821
- Hey1: (TS21, RNA in situ) PMID:15618518
- Kmt5c: (TS22, RNA in situ) PMID:14681479
- Numb: (TS28, RNA in situ) PMID:16602821
- Umad1: (TS28, RNA in situ) PMID:16602821
- Crebzf: (TS22, RNA in situ) PMID:14681479; (TS28, RNA in situ) PMID:16602821
- Mrm3: (TS28, knock-in reporter) PMID:24194600
- Suclg2: (TS22, RNA in situ) PMID:17626619; (TS22, RNA in situ) PMID:14681479
- Rbp1: (TS28, RNA in situ) PMID:16602821
- H2-T13: (TS28, RT-PCR) PMID:18416856
- Pdyn: (TS28, RNA in situ) PMID:16602821
- Phox2b: (TS21, RNA in situ) PMID:15618518
- Scmh1: (TS21, RNA in situ) PMID:10653359
- Neurog3: (TS22, RNA in situ) PMID:14681479; (TS21, RNA in situ) PMID:15618518
- Ercc4: (TS28, RNA in situ) PMID:16602821
- Sema4d (sema domain, immunoglobulin domain (Ig), transmembrane domain (TM) and short cytoplasmic domain, (semaphorin) 4D): (TS28, RNA in situ) PMID:16602821
- Cit: (TS28, RNA in situ) PMID:16602821
- Ptprg: (TS28, RNA in situ) PMID:16602821; (TS28, knock-in reporter) PMID:16782895
- Bmi1: (TS28, RNA in situ) PMID:16602821; (TS22, RNA in situ) PMID:14681479
- Srsf6: (TS27, RNA in situ) PMID:16033648
- Abcc9: (TS22, RNA in situ) PMID:14681479
- Pcyt1a: (TS28, RNA in situ) PMID:16602821
- Cars1: (TS22, RNA in situ) PMID:14681479
- Srsf11: (TS27, RNA in situ) PMID:16033648
- Lmx1a: (TS27, RNA in situ) PMID:15618518
- Mag: (TS28, knock-in reporter) PMID:24194600
- Has2: (TS22, RNA in situ) PMID:14681479
- Abcb1a: (TS28, RNA in situ) PMID:16602821
- Fabp3: (TS22, RNA in situ) PMID:14681479
- Sptssb: (TS28, knock-in reporter) PMID:24194600
- Tia1: (TS27, RNA in situ) PMID:16033648
- Cspg5: (TS28, RNA in situ) PMID:16602821
- Dpp9: (TS27, immunohistochemistry) PMID:28887018; (TS27, RNA in situ) PMID:28887018
- Lzts3: (TS28, RNA in situ) PMID:16602821
- Wnt3: (TS20, RNA in situ) PMID:2001840; (TS20, RNA in situ) PMID:1363370; 8 more
- Entpd3: (TS22, RNA in situ) PMID:14681479
- Tmem129: (TS28, knock-in reporter) PMID:24194600
- Drosha: (TS28, RNA in situ) PMID:16602821
- Pnrc1: (TS22, RNA in situ) PMID:14681479
- Nek6: (TS22, RNA in situ) PMID:14681479
- Cntn4: (TS28, RNA in situ) PMID:16602821
- Hprt1 (hypoxanthine phosphoribosyltransferase 1): (TS22, RNA in situ) PMID:14681479; (TS28, RNA in situ) PMID:16602821
- Htr3a: (TS28, RNA in situ) PMID:16602821
- Tek: (TS28, RNA in situ) PMID:16602821
- Camk1g: (TS26, RNA in situ) PMID:17056143; (TS28, RNA in situ) PMID:16602821; 2 more
- Zfp398: (TS21, RNA in situ) PMID:15618518
- Tgtp2: (TS22, RNA in situ) PMID:14681479
- Cpt1c (carnitine palmitoyltransferase 1c): (TS28, RNA in situ) PMID:16602821; (TS22, RNA in situ) PMID:14681479
- Rbl2: (TS28, knock-in reporter) PMID:24194600
- Acot7: (TS28, RNA in situ) PMID:16602821; (TS22, RNA in situ) PMID:14681479
- C1qb: (TS28, knock-in reporter) PMID:24194600
- Cyb5d1: (TS28, knock-in reporter) PMID:24194600
- Pla2g5: (TS22, RNA in situ) PMID:14681479
- Lef1: (TS21, RNA in situ) PMID:15618518; (TS23, RNA in situ) PMID:21267068; 3 more
- Irx3: (TS22, RNA in situ) PMID:14681479; (TS28, RNA in situ) PMID:16602821; 2 more
- Fam114a2: (TS22, RNA in situ) PMID:14681479
- Nsun5: (TS28, knock-in reporter) PMID:24194600
- 4933409K07Rik: (TS28, RNA in situ) PMID:16901643
- Fkbp7 (FK506 binding protein 7): (TS28, RNA in situ) PMID:16602821
- L1cam: (TS25, immunohistochemistry) PMID:12209834; (TS23, immunohistochemistry) PMID:12209834; 4 more
- Lgi3: (TS28, RNA in situ) PMID:16545924; (TS26, RT-PCR) PMID:16545924; 1 more
- Eif2b3: (TS28, RNA in situ) PMID:16602821
- Porcn: (TS23, RNA in situ) PMID:21267068
- Mbp: (TS28, RNA in situ) PMID:16602821; (TS28, immunohistochemistry) PMID:15813925; 1 more
- Aatf: (TS28, RNA in situ) PMID:16602821
- Ppard: (TS28, knock-in reporter)
- Tbata: (TS28, RNA in situ) PMID:16602821
- Setdb1: (TS28, RNA in situ) PMID:16602821
- Cyp51: (TS22, RNA in situ) PMID:14681479
- Kmt5b: (TS27, RNA in situ) PMID:36897941; (TS28, RNA in situ) PMID:36897941
- Enc1: (TS22, RNA in situ) PMID:14681479; (TS28, RNA in situ) PMID:16602821
- Clstn1: (TS27, RNA in situ) PMID:28558017; (TS26, RNA in situ) PMID:28558017; 2 more
- Stmn3: (TS22, RNA in situ) PMID:14681479
- Sox4os: (TS28, RT-PCR) PMID:26802803
- Slc32a1: (TS23, RNA in situ) PMID:21267068; (TS28, RNA in situ) PMID:16602821; 1 more
- Smad2: (TS25, RNA in situ) PMID:9566949; (TS23, RNA in situ) PMID:9566949
- Xbp1 (X-box binding protein 1): (TS28, RNA in situ) PMID:17890727
- Robo2: (TS20, RNA in situ) PMID:28219675; (TS28, RNA in situ) PMID:16602821
- 4933427D14Rik: (TS28, knock-in reporter) PMID:24194600
- Kif17: (TS28, RNA in situ) PMID:16602821
- Lypd1: (TS26, RNA in situ) PMID:28558017; (TS23, RNA in situ) PMID:21267068
- Dcps: (TS28, knock-in reporter) PMID:24194600
- Clpb: (TS28, western) PMID:41424860
- Arrb2: (TS28, knock-in reporter) PMID:24194600
- Mki67: (TS24, immunohistochemistry) PMID:28766996; (TS22, RNA in situ) PMID:14681479
- Cables1: (TS28, RNA in situ) PMID:16602821
- Dpf3: (TS21, RNA in situ) PMID:15618518; (TS27, RNA in situ) PMID:15618518; 1 more
- Ddo: (TS28, RNA in situ) PMID:26961959
- Tmed4: (TS28, RNA in situ) PMID:16602821
- Cdhr1 (cadherin-related family member 1): (TS26, RNA in situ) PMID:28558017
- Trpc4: (TS28, RT-PCR) PMID:17345099
- Ephb3: (TS28, RNA in situ) PMID:16602821
- Ncoa3: (TS27, RNA in situ) PMID:16033648
- Trp53bp2: (TS22, RNA in situ) PMID:14681479
- Slc45a3: (TS23, RNA in situ) PMID:21267068; (TS22, RNA in situ) PMID:14681479
- Tspan7: (TS28, RNA in situ) PMID:16602821
- Gtf2ird1: (TS27, immunohistochemistry) PMID:12971990; (TS23, immunohistochemistry) PMID:12971990; 6 more
- Zeb1: (TS28, RNA in situ) PMID:16602821
- Zfp503: (TS22, RNA in situ) PMID:14681479
- Krt18: (TS28, RNA in situ) PMID:16602821
- Ephb2: (TS22, RNA in situ) PMID:14681479; (TS26, RNA in situ) PMID:28558017; 1 more
- Top2b (topoisomerase (DNA) II beta): (TS28, RNA in situ) PMID:16602821
- Fgf7 (fibroblast growth factor 7): (TS22, RNA in situ) PMID:14681479
- Fdft1: (TS22, RNA in situ) PMID:14681479
- Coro1c: (TS27, immunohistochemistry) PMID:15813925; (TS28, western) PMID:15813925; 2 more
- Mtor: (TS28, RNA in situ) PMID:16602821
- Adcy6: (TS28, RNA in situ) PMID:16602821; (TS28, RNA in situ) PMID:16615126; 1 more
- Cited2: (TS21, RNA in situ) PMID:15618518; (TS27, RNA in situ) PMID:15618518; 1 more
- Cntnap5b: (TS28, RNA in situ) PMID:18949514
- Tmem109: (TS28, RNA in situ) PMID:16602821
- Atp9a (ATPase, class II, type 9A): (TS28, RNA in situ) PMID:16602821; (TS28, RNA in situ) PMID:11015572
- Flt4: (TS28, RNA in situ) PMID:16602821
- Galntl6: (TS22, RNA in situ) PMID:14681479
- Pyroxd1: (TS28, RNA in situ) PMID:16602821
- Dazl: (TS27, RNA in situ) PMID:16033648
- Wnt10b: (TS23, RNA in situ) PMID:21267068; (TS22, RNA in situ) PMID:14681479
- Mpl: (TS27, immunohistochemistry) PMID:20667107; (TS28, immunohistochemistry) PMID:20667107; 1 more
- Col4a1: (TS22, RNA in situ) PMID:14681479
- S1pr2: (TS28, RNA in situ) PMID:16602821
- Foxp1: (TS28, knock-in reporter) PMID:24194600; (TS28, RNA in situ) PMID:12687690; 1 more
- Tor1a: (TS28, western) PMID:16458269; (TS23, western) PMID:16458269; 2 more
- Mta2: (TS27, RNA in situ) PMID:15618518; (TS21, RNA in situ) PMID:15618518
- Nbn (nibrin): (TS20, RNA in situ) PMID:10915761
- Mau2: (TS22, RNA in situ) PMID:14681479
- Cck: (TS20, RNA in situ) PMID:18462884; (TS28, RNA in situ) PMID:16602821; 3 more
- Smpd2: (TS22, RNA in situ) PMID:14681479
- Zwilch (zwilch kinetochore protein): (TS28, knock-in reporter) PMID:24194600
- Med1: (TS23, RNA in situ) PMID:12270043; (TS25, RNA in situ) PMID:12270043; 3 more
- Nhlh1: (TS21, RNA in situ) PMID:15618518
- Camk2g: (TS22, RNA in situ) PMID:14681479; (TS28, RNA in situ) PMID:16602821
- Meis3 (Meis homeobox 3): (TS21, RNA in situ) PMID:15618518
- Tac1: (TS22, RNA in situ) PMID:17953485; (TS22, RNA in situ) PMID:14681479
- App: (TS22, RNA in situ) PMID:14681479
- Cd33: (TS28, knock-in reporter) PMID:24194600
- Galnt1: (TS22, RNA in situ) PMID:14681479; (TS28, RNA in situ) PMID:16602821
- Drd4: (TS28, RNA in situ) PMID:16602821
- Ghr: (TS28, RNA in situ) PMID:16602821
- Nova2: (TS28, RNA in situ) PMID:16602821; (TS27, RNA in situ) PMID:16033648; 2 more
- S100a10: (TS22, RNA in situ) PMID:14681479; (TS28, RNA in situ) PMID:16602821
- Stag3: (TS28, knock-in reporter) PMID:24194600
- Lrrn3: (TS28, RNA in situ) PMID:16602821; (TS26, RNA in situ) PMID:28558017; 2 more
- Rnaseh1: (TS28, RNA in situ) PMID:16602821
- Mgat3: (TS22, RNA in situ) PMID:14681479
- Acvr2b: (TS28, RNA in situ) PMID:16602821
- Acsl3: (TS22, RNA in situ) PMID:14681479
- Polr2l: (TS22, RNA in situ) PMID:14681479
- Mapk8ip2: (TS22, RNA in situ) PMID:14681479
- Csl (citrate synthase like): (TS22, RNA in situ) PMID:14681479
- Pklr: (TS22, RNA in situ) PMID:14681479
- Adgre5: (TS28, knock-in reporter)
- Cln8 (CLN8 transmembrane ER and ERGIC protein): (TS28, RNA in situ) PMID:16602821
- Pla2g12a: (TS22, RNA in situ) PMID:14681479
- Crat (carnitine acetyltransferase): (TS22, RNA in situ) PMID:14681479
- Atp7b: (TS22, RNA in situ) PMID:14681479
- Rab5a: (TS28, knock-in reporter) PMID:24194600
- Ntn1: (TS23, knock-in reporter) PMID:36028316; (TS23, RNA in situ) PMID:36028316; 3 more
- Ostf1: (TS28, western) PMID:28936620
- Fgf1: (TS28, RNA in situ) PMID:16602821
- Fam3c: (TS28, western) PMID:27256505
- Stil: (TS22, RNA in situ) PMID:14681479
- Tial1: (TS27, RNA in situ) PMID:16033648
- Cops5: (TS27, RNA in situ) PMID:15618518; (TS27, RNA in situ) PMID:16033648
- Cxcl1 (C-X-C motif chemokine ligand 1): (TS28, RNA in situ) PMID:16602821
- Btf3l4: (TS22, RNA in situ) PMID:14681479
- Ddah1: (TS22, RNA in situ) PMID:14681479
- Fgf8: (TS22, RNA in situ) PMID:16123981; (TS22, RNA in situ) PMID:14681479
- Rxrg: (TS22, RNA in situ) PMID:14681479
- Hdac2: (TS28, RNA in situ) PMID:16602821; (TS27, RNA in situ) PMID:15618518; 1 more
- Dnajb1: (TS28, RNA in situ) PMID:16602821
- Dvl1: (TS28, RNA in situ) PMID:16602821; (TS25, RNA in situ) PMID:16487141; 1 more
- Trp53i11: (TS26, RNA in situ) PMID:28558017
- Sox11: (TS21, RNA in situ) PMID:10925158; (TS24, RNA in situ) PMID:10925158; 2 more
- Ccl12: (TS28, RNA in situ) PMID:16602821
- Agpat5: (TS22, RNA in situ) PMID:14681479
- Cbx1: (TS22, RNA in situ) PMID:14681479
- Entpd6: (TS22, RNA in situ) PMID:14681479
- Plagl1 (pleiomorphic adenoma gene-like 1): (TS26, RNA in situ) PMID:11578877; (TS24, RNA in situ) PMID:11578877; 2 more
- Nkain3: (TS28, RNA in situ) PMID:16602821
- Astn1: (TS28, RNA in situ) PMID:16602821
- Mybl1: (TS21, RNA in situ) PMID:15618518
- Hacl1: (TS28, RNA in situ) PMID:16602821
- Lims1: (TS28, RNA in situ) PMID:16602821
- Rab11fip5: (TS28, knock-in reporter) PMID:24194600
- Cp: (TS28, RNA in situ) PMID:16602821; (TS28, knock-in reporter) PMID:24194600
- Slc29a1: (TS28, RNA in situ) PMID:16602821
- B3gat1 (beta-1,3-glucuronyltransferase 1): (TS22, RNA in situ) PMID:14681479
- Pld3: (TS22, RNA in situ) PMID:14681479
- Efhd2: (TS28, western) PMID:25133820; (TS26, western) PMID:25133820; 1 more
- Rnf4: (TS27, RNA in situ) PMID:15618518
- Pax7: (TS27, RNA in situ) PMID:15618518
- Zfp24: (TS20, RNA in situ) PMID:18096443; (TS21, RNA in situ) PMID:15618518; 3 more
- Pemt: (TS28, RNA in situ) PMID:16602821
- Ago2 (argonaute RISC catalytic subunit 2): (TS27, RNA in situ) PMID:16033648
- Cbx5: (TS28, RNA in situ) PMID:16602821; (TS22, RNA in situ) PMID:14681479
- Slc4a10: (TS20, RNA in situ) PMID:15567717
- Hspa12a: (TS28, RNA in situ) PMID:16602821
- Bax: (TS28, RNA in situ) PMID:16602821
- Gbp2: (TS22, RNA in situ) PMID:14681479
- Usf1: (TS27, RNA in situ) PMID:15618518; (TS21, RNA in situ) PMID:15618518
- Rgmb: (TS24, RNA in situ) PMID:23457482; (TS28, RNA in situ) PMID:14678836; 3 more
- Hdac3: (TS28, RNA in situ) PMID:16602821
- Sox18: (TS28, knock-in reporter) PMID:24194600
- Cdr1os: (TS28, RT-PCR) PMID:29887379
- Mir135b: (TS27, RNA in situ) PMID:30578296; (TS28, RT-PCR) PMID:30578296
- Ddx17: (TS28, RNA in situ) PMID:16602821
- Syp (synaptophysin): (TS28, RNA in situ) PMID:16602821; (TS26, western) PMID:25133820; 3 more
- Prrt2 (proline-rich transmembrane protein 2): (TS27, RT-PCR) PMID:32891704; (TS28, RT-PCR) PMID:32891704
- Myo10: (TS28, RNA in situ) PMID:16602821
- Nkx3-2: (TS22, RNA in situ) PMID:14681479; (TS28, RNA in situ) PMID:16602821
- Plppr1: (TS22, RNA in situ) PMID:16144631; (TS23, RNA in situ) PMID:16144631
- Arhgap44: (TS28, RNA in situ) PMID:16602821
- Adora1: (TS28, knock-in reporter) PMID:24194600
- Sox21: (TS27, RNA in situ) PMID:15618518; (TS21, RNA in situ) PMID:15618518
- Tpcn1: (TS28, knock-in reporter) PMID:24194600
- Dtd1: (TS22, RNA in situ) PMID:14681479
- Adck2: (TS28, knock-in reporter) PMID:24194600
- Rtn4: (TS21, RNA in situ) PMID:15618518; (TS28, RT-PCR) PMID:22860215; 2 more
- Ubn2: (TS28, RNA in situ) PMID:16602821
- Tmco6: (TS28, knock-in reporter) PMID:24194600
- Dbx1: (TS21, RNA in situ) PMID:15618518; (TS21, RNA in situ) PMID:17804629; 2 more
- Hmx3 (H6 homeobox 3): (TS28, RNA in situ) PMID:24952961; (TS27, RNA in situ) PMID:15618518; 1 more
- 2010015M23Rik: (TS27, RNA in situ) PMID:16033648
- Camkk1: (TS28, RNA in situ) PMID:16602821
- Tnmd: (TS28, RNA in situ) PMID:11357195
- Gtf3c2: (TS22, RNA in situ) PMID:14681479
- Dscam: (TS20, RNA in situ) PMID:12051741; (TS28, RNA in situ) PMID:11237714; 1 more
- Sh3bgr: (TS22, RNA in situ) PMID:14681479
- Cbln1: (TS28, RNA in situ) PMID:16602821; (TS28, northern) PMID:16930405; 2 more
- Foxo4: (TS28, RNA in situ) PMID:16602821; (TS21, RNA in situ) PMID:15618518
- Dusp16: (TS28, RNA in situ) PMID:16602821; (TS22, RNA in situ) PMID:14681479
- Acvrl1: (TS28, RNA in situ) PMID:16602821; (TS28, knock-in reporter)
- Sf3a3: (TS27, RNA in situ) PMID:16033648
- Fbln5: (TS28, RNA in situ) PMID:16602821
- Mllt3: (TS24, RNA in situ) PMID:19000783; (TS24, knock-in reporter) PMID:19000783; 2 more
- Bmpr1a: (TS28, RNA in situ) PMID:16602821; (TS22, RNA in situ) PMID:14681479
- Cdk6: (TS28, RNA in situ) PMID:16602821
- Ipo8: (TS28, knock-in reporter) PMID:24194600; (TS28, RNA in situ) PMID:16602821
- Abcg1: (TS22, RNA in situ) PMID:14681479
- Son: (TS22, RNA in situ) PMID:14681479; (TS27, RNA in situ) PMID:16033648
- Sfrp4: (TS22, RNA in situ) PMID:14681479; (TS23, RNA in situ) PMID:21267068
- P2rx4: (TS28, RNA in situ) PMID:16602821
- Fgfr4 (fibroblast growth factor receptor 4): (TS28, RNA in situ) PMID:16602821; (TS22, RNA in situ) PMID:14681479
- Clu: (TS28, RNA in situ) PMID:16602821; (TS22, RNA in situ) PMID:14681479
- Nes: (TS20, immunohistochemistry) PMID:29445893; (TS22, immunohistochemistry) PMID:21192082; 3 more
- Amer1: (TS22, RNA in situ) PMID:20503382
- Fgf15: (TS23, RNA in situ) PMID:11922976; (TS20, RNA in situ) PMID:12915315; 7 more
- Dusp12: (TS28, RNA in situ) PMID:16602821
- Map3k7cl: (TS22, RNA in situ) PMID:14681479
- Macroh2a1: (TS22, RNA in situ) PMID:14681479; (TS28, RNA in situ) PMID:16602821
- Fgfr2: (TS28, RNA in situ) PMID:16602821; (TS22, RNA in situ) PMID:14681479
- Eed: (TS28, RNA in situ) PMID:16602821
- Hmbs: (TS28, knock-in reporter) PMID:24194600
- Ube2k: (TS22, RNA in situ) PMID:14681479
- Rnf169: (TS28, RNA in situ) PMID:15226823
- Srrm1: (TS28, RNA in situ) PMID:16602821; (TS27, RNA in situ) PMID:16033648
- Tbx1: (TS28, RT-PCR) PMID:14614146
- Col18a1: (TS22, RNA in situ) PMID:14681479; (TS28, knock-in reporter) PMID:24194600
- Gsx2: (TS20, RNA in situ) PMID:20436479; (TS24, RNA in situ) PMID:20436479; 1 more
- Neto1: (TS26, RNA in situ) PMID:15464227; (TS28, RNA in situ) PMID:15464227; 3 more
- Tgfbi: (TS28, RNA in situ) PMID:16602821
- Lamb3: (TS28, RNA in situ) PMID:16602821
- Esr2 (estrogen receptor 2 (beta)): (TS23, immunohistochemistry) PMID:17159139; (TS27, RNA in situ) PMID:15618518; 2 more
- Mfap2: (TS28, RNA in situ) PMID:16602821
- Rdh13: (TS22, RNA in situ) PMID:14681479
- Robo1: (TS21, western) PMID:30177526; (TS22, RNA in situ) PMID:28219675; 2 more
- Kirrel2: (TS27, RNA in situ) PMID:28558017; (TS20, RNA in situ) PMID:22205279
- F2rl3: (TS28, RNA in situ) PMID:16602821
- Bicd2: (TS28, RNA in situ) PMID:16602821
- Pcdh1 (protocadherin 1): (TS26, RNA in situ) PMID:28558017
- Ppp6r2: (TS28, knock-in reporter) PMID:24194600; (TS28, RNA in situ) PMID:16602821
- Pgk1: (TS22, RNA in situ) PMID:14681479
- Smarca4: (TS22, RNA in situ) PMID:14681479; (TS21, RNA in situ) PMID:15618518
- Pknox1: (TS21, RNA in situ) PMID:15618518
- Bmp15: (TS28, RNA in situ) PMID:16602821
- Rorc: (TS21, RNA in situ) PMID:15618518
- Wdr12 (WD repeat domain 12): (TS28, RNA in situ) PMID:16602821; (TS28, knock-in reporter) PMID:24194600
- Cap1: (TS28, RNA in situ) PMID:16602821
- Pkm: (TS22, RNA in situ) PMID:14681479
- Rac1: (TS28, RNA in situ) PMID:16602821
- Foxp3: (TS28, RNA in situ) PMID:16602821
- Prodh: (TS28, RT-PCR) PMID:14614146; (TS28, RNA in situ) PMID:16602821
- Ercc5: (TS28, RNA in situ) PMID:16602821
- Nudt9: (TS28, RNA in situ) PMID:16602821
- Acap1: (TS28, knock-in reporter) PMID:24194600
- Sox14: (TS27, RNA in situ) PMID:15618518; (TS21, RNA in situ) PMID:15618518
- Clstn2: (TS26, RNA in situ) PMID:28558017; (TS27, RNA in situ) PMID:28558017
- Ifnar1: (TS28, RNA in situ) PMID:16602821; (TS22, RNA in situ) PMID:14681479
- Grm1 (glutamate receptor, metabotropic 1): (TS22, RNA in situ) PMID:14681479; (TS22, RNA in situ) PMID:17953485; 2 more
- Plxna4: (TS24, RNA in situ) PMID:12591607
- Zic1 (zinc finger protein of the cerebellum 1): (TS28, RNA in situ) PMID:16602821
- Gdf10: (TS23, RNA in situ) PMID:20436479; (TS20, RNA in situ) PMID:20436479
- Pten: (TS28, RNA in situ) PMID:16602821
- Man1a2: (TS22, RNA in situ) PMID:14681479; (TS28, RNA in situ) PMID:16602821
- Epb41l2: (TS28, RNA in situ) PMID:16602821
- Tm9sf4: (TS28, RNA in situ) PMID:16602821
- Rilpl2: (TS28, knock-in reporter) PMID:24194600
- Prkcsh (protein kinase C substrate 80K-H): (TS28, knock-in reporter) PMID:24194600
- Snapin: (TS28, knock-in reporter) PMID:24194600
- Tubb4a (tubulin, beta 4A class IVA): (TS22, RNA in situ) PMID:14681479; (TS28, knock-in reporter) PMID:24194600
- Akap1: (TS27, RNA in situ) PMID:16033648
- Pcbp3 (poly(rC) binding protein 3): (TS22, RNA in situ) PMID:14681479; (TS27, RNA in situ) PMID:16033648
- Slc17a7: (TS28, RNA in situ) PMID:24952961
- Pdgfa (platelet derived growth factor, alpha): (TS28, RNA in situ) PMID:1986867
- Tmem176b: (TS22, RNA in situ) PMID:14681479
- Ppp4r1: (TS28, RNA in situ) PMID:16602821
- Cry2 (cryptochrome circadian regulator 2): (TS22, RNA in situ) PMID:14681479
- Psd3 (pleckstrin and Sec7 domain containing 3): (TS28, RNA in situ) PMID:16707115; (TS27, RNA in situ) PMID:16707115; 1 more
- Sema7a: (TS26, RNA in situ) PMID:28558017; (TS22, RNA in situ) PMID:14681479; 1 more
- Sdhd: (TS22, RNA in situ) PMID:14681479
- Snai2: (TS27, RNA in situ) PMID:15618518
- Aggf1: (TS27, RNA in situ) PMID:16033648
- Trit1: (TS22, RNA in situ) PMID:14681479; (TS28, knock-in reporter) PMID:24194600
- Rspo4: (TS23, RNA in situ) PMID:21267068
- Polr3k: (TS22, RNA in situ) PMID:14681479; (TS21, RNA in situ) PMID:15618518
- Ppargc1b: (TS27, RNA in situ) PMID:16033648
- Dnajc5g: (TS28, knock-in reporter) PMID:24194600
- Vldlr (very low density lipoprotein receptor): (TS28, RNase protection) PMID:19393635; (TS28, western) PMID:19393635; 1 more
- Slc44a5: (TS23, RNA in situ) PMID:21267068
- Fbxo38: (TS28, RNA in situ) PMID:16602821
- Dip2a: (TS28, RT-PCR) PMID:31600191; (TS22, RNA in situ) PMID:14681479
- Wnt7a: (TS23, RNA in situ) PMID:21267068; (TS22, RNA in situ) PMID:17953485; 2 more
- Tmx2: (TS28, knock-in reporter) PMID:24194600
- Septin4 (septin 4): (TS28, RNA in situ) PMID:16602821
- Hinfp: (TS21, RNA in situ) PMID:15618518
- Agpat1: (TS28, knock-in reporter) PMID:24194600
- Csrp2: (TS21, RNA in situ) PMID:15618518
- Tada1: (TS28, knock-in reporter) PMID:24194600
- Wdr13: (TS28, RNA in situ) PMID:16602821
- Prkar1b: (TS22, RNA in situ) PMID:14681479; (TS28, RNA in situ) PMID:16602821
- Vegfa: (TS24, immunohistochemistry) PMID:41015105
- Col9a2 (collagen, type IX, alpha 2): (TS28, RNA in situ) PMID:16602821
- Ric8a: (TS28, knock-in reporter) PMID:24194600
- Lamp2: (TS28, RNA in situ) PMID:16602821
- Casp8: (TS28, RNA in situ) PMID:16602821
- Csnk1g1: (TS28, RNA in situ) PMID:16602821
- Hoxd3: (TS21, RNA in situ) PMID:15618518
- Arhgef10: (TS28, knock-in reporter) PMID:24194600
- Zfp758: (TS28, RNA in situ) PMID:16602821
- Kif3c: (TS28, knock-in reporter) PMID:24194600
- Pnoc: (TS28, RNA in situ) PMID:16602821
- Jam2: (TS28, knock-in reporter) PMID:24194600; (TS22, RNA in situ) PMID:14681479
- Syt1: (TS22, RNA in situ) PMID:14681479
- Pik3r3: (TS22, RNA in situ) PMID:14681479
- Dab2: (TS28, RNA in situ) PMID:16602821
- Gdnf: (TS28, RNA in situ) PMID:16602821
- Casp3: (TS26, immunohistochemistry) PMID:32561725; (TS28, RNA in situ) PMID:16602821
- Ndufb11: (TS28, RNA in situ) PMID:16602821
- Rps27: (TS28, RNA in situ) PMID:16602821
- Vax1: (TS21, RNA in situ) PMID:15618518; (TS27, RNA in situ) PMID:15618518; 1 more
- Kcnip3 (Kv channel interacting protein 3, calsenilin): (TS28, RNA in situ) PMID:16112838; (TS28, RT-PCR) PMID:16112838
- Mapk10: (TS28, RNA in situ) PMID:8717339; (TS28, RNA in situ) PMID:16602821; 1 more
- Elfn1: (TS28, western) PMID:25047565
- Flot1: (TS22, RNA in situ) PMID:14681479
- Pno1: (TS27, RNA in situ) PMID:16033648
- Pcyt2: (TS22, RNA in situ) PMID:14681479
- Mm2pr: (TS28, RNA in situ) PMID:16602821
- Aacs: (TS22, RNA in situ) PMID:14681479
- Bsn: (TS28, RNA in situ) PMID:16602821
- Nectin3: (TS28, RNA in situ) PMID:16602821
- Map2k6: (TS22, RNA in situ) PMID:14681479
- Bcat2: (TS22, RNA in situ) PMID:14681479
- Igsf21 (immunoglobulin superfamily, member 21): (TS28, knock-in reporter) PMID:28864826; (TS23, RNA in situ) PMID:21267068
- Sema3f: (TS21, RNA in situ) PMID:20006658; (TS22, RNA in situ) PMID:9875739; 3 more
- Ring1: (TS21, RNA in situ) PMID:16786585; (TS21, RNA in situ) PMID:15618518
- Qki: (TS27, RNA in situ) PMID:16033648
- Islr2: (TS22, RNA in situ) PMID:14681479; (TS28, RT-PCR) PMID:19123979
- B4galt3: (TS22, RNA in situ) PMID:14681479
- Ddr2: (TS28, RNA in situ) PMID:16602821
- Igsf9: (TS27, RNA in situ) PMID:28558017
- Bmp3: (TS28, RNA in situ) PMID:16602821; (TS26, RNA in situ) PMID:28558017
- Ctsd: (TS28, RNA in situ) PMID:16602821
- Trmt9b: (TS28, RNA in situ) PMID:16602821
- Sema6d: (TS26, RNA in situ) PMID:28558017; (TS28, RNA in situ) PMID:16602821
- Lig1: (TS22, RNA in situ) PMID:14681479
- Tdrd12 (tudor domain containing 12): (TS27, RNA in situ) PMID:16033648
- Enox2: (TS27, RNA in situ) PMID:16033648
- Sorcs2: (TS24, RNA in situ) PMID:11165493; (TS26, RNA in situ) PMID:11165493
- Hira: (TS28, RNA in situ) PMID:16602821; (TS28, RT-PCR) PMID:14614146; 1 more
- Prps1: (TS28, RNA in situ) PMID:16602821
- Dixdc1: (TS21, RNA in situ) PMID:15857680; (TS22, RNA in situ) PMID:16378754
- Boll: (TS27, RNA in situ) PMID:16033648
- Ift74: (TS28, knock-in reporter) PMID:24194600
- Cdh20: (TS22, RNA in situ) PMID:14681479; (TS28, RNA in situ) PMID:16602821
- Ctnnd2: (TS27, RNA in situ) PMID:9342840; (TS23, RNA in situ) PMID:10753311
- Sirpa: (TS28, RNA in situ) PMID:16602821
- Fzd1: (TS22, RNA in situ) PMID:14681479; (TS23, RNA in situ) PMID:21267068; 2 more
- Lrrtm4: (TS28, RNA in situ) PMID:12676565
- Drd2: (TS28, RNA in situ) PMID:16602821; (TS22, RNA in situ) PMID:14681479
- Ddx3x: (TS22, RNA in situ) PMID:14681479
- Dkk2: (TS22, RNA in situ) PMID:14681479; (TS23, RNA in situ) PMID:21267068; 1 more
- Thap6 (THAP domain containing 6): (TS28, RNA in situ) PMID:16602821
- Tnc: (TS21, immunohistochemistry) PMID:9753681; (TS28, RNA in situ) PMID:16602821
- Csnk1e: (TS28, RNA in situ) PMID:16602821; (TS23, RNA in situ) PMID:21267068
- Ncor1 (nuclear receptor co-repressor 1): (TS28, RNA in situ) PMID:16602821
- Slc7a14: (TS28, RNA in situ) PMID:16602821
- St8sia4: (TS27, northern) PMID:9231707
- Hars1: (TS22, RNA in situ) PMID:14681479
- Plxna1: (TS22, RNA in situ) PMID:15996756; (TS28, RNA in situ) PMID:16602821; 1 more
- Rapgef5: (TS20, RNA in situ) PMID:14643017
- Lsamp: (TS28, RNA in situ) PMID:34599206; (TS24, RNA in situ) PMID:34599206; 2 more
- Sart1: (TS28, knock-in reporter) PMID:24194600
- Cyfip1: (TS26, western) PMID:38981622
- Hnrnpf: (TS27, RNA in situ) PMID:16033648
- Kpna2: (TS22, RNA in situ) PMID:14681479
- Chrm3: (TS22, RNA in situ) PMID:14681479; (TS28, RNA in situ) PMID:16602821
- Ebag9: (TS28, RNA in situ) PMID:16602821
- Cnnm2: (TS28, RNA in situ) PMID:16602821
- Adat1 (adenosine deaminase, tRNA-specific 1): (TS22, RNA in situ) PMID:14681479
- Pabir2: (TS28, RNA in situ) PMID:16602821
- Sirt6: (TS28, RNA in situ) PMID:16602821
- Mertk: (TS28, RNA in situ) PMID:16602821
- Foxn1: (TS28, RNA in situ) PMID:16602821
- Hexb: (TS22, RNA in situ) PMID:14681479
- Kcnab2: (TS28, RNA in situ) PMID:16602821
- Ypel1: (TS28, knock-in reporter) PMID:24194600
- Sparcl1: (TS28, RNA in situ) PMID:16602821
- A2m: (TS28, RNA in situ) PMID:16602821
- Azi2: (TS28, RNA in situ) PMID:16602821
- Serpine2: (TS28, RNA in situ) PMID:8306878; (TS27, RNA in situ) PMID:8306878; 1 more
- Sv2a: (TS24, immunohistochemistry) PMID:23937191; (TS22, immunohistochemistry) PMID:23937191; 4 more
- Camta1: (TS28, RNA in situ) PMID:16602821
- Vat1l: (TS28, RNA in situ) PMID:16602821
- Gna12: (TS28, RNA in situ) PMID:16602821
- Penk: (TS28, RNA in situ) PMID:16602821; (TS22, RNA in situ) PMID:14681479
- Ppp6c: (TS28, RNA in situ) PMID:16602821
- Cdc14a: (TS28, knock-in reporter) PMID:24194600; (TS22, RNA in situ) PMID:14681479
- Angpt2: (TS28, RNA in situ) PMID:16602821
- Tle1 (transducin-like enhancer of split 1): (TS22, RNA in situ) PMID:14681479
- Elf2: (TS28, RNA in situ) PMID:16602821
- Psma6: (TS28, RNA in situ) PMID:16602821
- Dll1: (TS28, RNA in situ) PMID:16602821; (TS22, RNA in situ) PMID:14681479
- Htr2a: (TS28, RNA in situ) PMID:16602821
- Wnt1: (TS28, RNA in situ) PMID:16602821
- Mvk: (TS22, RNA in situ) PMID:14681479
- Prpf8: (TS27, RNA in situ) PMID:16033648
- Lap3: (TS22, RNA in situ) PMID:14681479
- Tfap2a: (TS20, RNA in situ) PMID:19685247; (TS27, RNA in situ) PMID:15618518; 1 more
- Slc39a1: (TS22, RNA in situ) PMID:14681479
- Fbxl5: (TS28, RNA in situ) PMID:16602821
- Isl1: (TS27, RNA in situ) PMID:15618518; (TS20, RNA in situ) PMID:11306624; 3 more
- Abtb2: (TS21, RNA in situ) PMID:15618518
- Vps72: (TS27, RNA in situ) PMID:15618518; (TS21, RNA in situ) PMID:15618518; 1 more
- Dkk4: (TS22, RNA in situ) PMID:14681479; (TS23, RNA in situ) PMID:21267068
- Plekhb1: (TS28, RNA in situ) PMID:16602821
- Dlg2: (TS28, RNA in situ) PMID:16602821
- Vdac1: (TS28, RNA in situ) PMID:16602821
- Lrrc49: (TS28, knock-in reporter) PMID:24194600
- Ifi44: (TS28, RNA in situ) PMID:16602821

Structure: thalamus
Identifier: EMAPA:17540
Parent terms: part of diencephalon
Child terms with annotated genes: thalamus mantle layer (298); thalamus marginal layer (3); thalamus ventricular layer (229); interthalamic adhesion (1); dorsal thalamus (273); thalamic nucleus (237); thalamus vascular element (1); thalamus subventricular zone (2)
